CAMK1 (calcium/calmodulin dependent protein kinase I)
Homo sapiens, KEA3, mentha library

Content: binding partners from mentha

Interacting proteins (27):
- APP (amyloid beta precursor protein)
- ATXN1 (ataxin 1)
- BLK (BLK proto-oncogene, Src family tyrosine kinase)
- CAMK1D (calcium/calmodulin dependent protein kinase ID)
- CAMKK2 (calcium/calmodulin dependent protein kinase kinase 2)
- CCDC106 (coiled-coil domain containing 106)
- CCND1 (cyclin D1)
- CDK14 (cyclin dependent kinase 14)
- CDK4 (cyclin dependent kinase 4)
- CDKN1B (cyclin dependent kinase inhibitor 1B)
- CDO1 (cysteine dioxygenase type 1)
- CER1 (cerberus 1, DAN family BMP antagonist)
- CGB2 (chorionic gonadotropin subunit beta 2)
- GCM1 (GCM transcription factor 1)
- HDAC4 (histone deacetylase 4)
- HDAC5 (histone deacetylase 5)
- HDAC9 (histone deacetylase 9)
- HSPB1 (heat shock protein family B (small) member 1)
- IL16 (interleukin 16)
- MARK2 (microtubule affinity regulating kinase 2)
- PHF19 (PHD finger protein 19)
- PIK3R3 (phosphoinositide-3-kinase regulatory subunit 3)
- PNKD (PNKD metallo-beta-lactamase domain containing)
- PPME1 (protein phosphatase methylesterase 1)
- PPP2CA (protein phosphatase 2 catalytic subunit alpha)
- ST6GALNAC3 (ST6 N-acetylgalactosaminide alpha-2,6-sialyltransferase 3)
- TAFA3 (TAFA chemokine like family member 3)
